Organism: Rattus norvegicus
Source: miRDB v6.0
Method: targets predicted by MirTarget, scored from 50 to 100; a score above 80 is most likely real

Predicted targets, score 80 to 90 (145):
- 9330159F19Rikl (RIKEN cDNA 9330159F19 gene like)
- Aak1 (AP2 associated kinase 1)
- Abcb1a (ATP binding cassette subfamily B member 1A)
- Aff4 (ALF transcription elongation factor 4)
- Akap12 (A-kinase anchoring protein 12)
- Appbp2 (amyloid beta precursor protein binding protein 2)
- Arid4a (AT-rich interaction domain 4A)
- Arih1 (ariadne RBR E3 ubiquitin protein ligase 1)
- Atad2 (ATPase family, AAA domain containing 2)
- Bmal1 (basic helix-loop-helix ARNT like 1)
- Brd1 (bromodomain containing 1)
- C6 (complement C6)
- Cacna1b (calcium voltage-gated channel subunit alpha1 B)
- Cacna1c (calcium voltage-gated channel subunit alpha1 C)
- Calu (calumenin)
- Camta1 (calmodulin binding transcription activator 1)
- Canx (calnexin)
- Ccrl2 (C-C motif chemokine receptor like 2)
- Cdh17 (cadherin 17)
- Cert1 (ceramide transporter 1)
- Cfl2 (cofilin 2)
- Cldn12 (claudin 12)
- Cnbp (CCHC-type zinc finger, nucleic acid binding protein)
- Cnnm4 (cyclin and CBS domain divalent metal cation transport mediator 4)
- Cnpy4 (canopy FGF signaling regulator 4)
- Col11a1 (collagen type XI alpha 1 chain)
- Cpsf6 (cleavage and polyadenylation specific factor 6)
- Crebzf (CREB/ATF bZIP transcription factor)
- Crispld1 (cysteine-rich secretory protein LCCL domain containing 1)
- Ctsl (cathepsin L)
- Cul1 (cullin 1)
- Dcaf10 (DDB1 and CUL4 associated factor 10)
- Dcaf6 (DDB1 and CUL4 associated factor 6)
- Dcaf7 (DDB1 and CUL4 associated factor 7)
- Dclk3 (doublecortin-like kinase 3)
- Ddx21 (DExD-box helicase 21)
- Dll4 (delta like canonical Notch ligand 4)
- Efs (embryonal Fyn-associated substrate)
- Eif3e (eukaryotic translation initiation factor 3 subunit E)
- Eif4a2 (eukaryotic translation initiation factor 4A2)
- Eif4enif1 (eukaryotic translation initiation factor 4E nuclear import factor 1)
- Eps15l1 (epidermal growth factor receptor pathway substrate 15-like 1)
- Erf (Ets2 repressor factor)
- Fa2h (fatty acid 2-hydroxylase)
- Fbxo43 (F-box protein 43)
- Fcrl2 (Fc receptor-like 2)
- Fscn1 (fascin actin-bundling protein 1)
- G2e3 (G2/M-phase specific E3 ubiquitin protein ligase)
- Gimd1 (GIMAP family P-loop NTPase domain containing 1)
- Golga2 (golgin A2)
- Gp1ba (glycoprotein Ib platelet subunit alpha)
- Gpalpp1 (GPALPP motifs containing 1)
- Gtf2i (general transcription factor II I)
- Gulp1 (GULP PTB domain containing engulfment adaptor 1)
- Hectd2 (HECT domain E3 ubiquitin protein ligase 2)
- Hes1 (hes family bHLH transcription factor 1)
- Hmgcr (3-hydroxy-3-methylglutaryl-CoA reductase)
- Hnrnpa1 (heterogeneous nuclear ribonucleoprotein A1)
- Hook3 (hook microtubule-tethering protein 3)
- Ik (IK cytokine)
- Insyn2a (inhibitory synaptic factor 2A)
- Itm2c (integral membrane protein 2C)
- Klhdc2 (kelch domain containing 2)
- Klhl24 (kelch-like family member 24)
- Kti12 (KTI12 chromatin associated)
- Laptm4a (lysosomal protein transmembrane 4 alpha)
- Lin54 (lin-54 DREAM MuvB core complex component)
- Lrp6 (LDL receptor related protein 6)
- Lrrc32 (leucine rich repeat containing 32)
- Lrrtm4 (leucine rich repeat transmembrane neuronal 4)
- Ltn1 (listerin E3 ubiquitin protein ligase 1)
- Ly6g6e (lymphocyte antigen 6 family member G6E)
- Mageb16 (MAGE family member B16)
- Mark1 (microtubule affinity regulating kinase 1)
- Masp1 (MBL associated serine protease 1)
- Mbnl2 (muscleblind-like splicing regulator 2)
- Med14 (mediator complex subunit 14)
- Mitf (melanocyte inducing transcription factor)
- Mon2 (MON2 regulator of endosome-to-Golgi trafficking)
- Mphosph10 (M-phase phosphoprotein 10)
- Mt4 (metallothionein 4)
- Ncf1 (neutrophil cytosolic factor 1)
- Nedd9 (neural precursor cell expressed, developmentally down-regulated 9)
- Nfkbia (NFKB inhibitor alpha)
- Nin (ninein)
- Olfm3 (olfactomedin 3)
- Pafah1b1 (platelet-activating factor acetylhydrolase 1b, regulatory subunit 1)
- Pbk (PDZ binding kinase)
- Pcgf5 (polycomb group ring finger 5)
- Plcb4 (phospholipase C, beta 4)
- Ppp1r15b (protein phosphatase 1, regulatory subunit 15B)
- Ppp1r2 (protein phosphatase 1, regulatory (inhibitor) subunit 2)
- Prpf38b (pre-mRNA processing factor 38B)
- Psip1 (PC4 and SRSF1 interacting protein 1)
- Ptms (parathymosin)
- Qki (QKI, KH domain containing RNA binding)
- Ralgds (ral guanine nucleotide dissociation stimulator)
- Rcan2 (regulator of calcineurin 2)
- Relch (RAB11 binding and LisH domain, coiled-coil and HEAT repeat containing)
- Rfx7 (regulatory factor X, 7)
- Rhot1 (ras homolog family member T1)
- Rpgrip1l (Rpgrip1-like)
- Rprd1b (regulation of nuclear pre-mRNA domain containing 1B)
- Scx (scleraxis bHLH transcription factor)
- Selenok (selenoprotein K)
- Sem1 (SEM1 26S proteasome subunit)
- Sephs1 (selenophosphate synthetase 1)
- Sfrp2 (secreted frizzled-related protein 2)
- Sft2d2 (SFT2 domain containing 2)
- Slc23a2 (solute carrier family 23 member 2)
- Slc39a10 (solute carrier family 39 member 10)
- Slc44a1 (solute carrier family 44 member 1)
- Sowahc (sosondowah ankyrin repeat domain family member C)
- Spen (spen family transcriptional repressor)
- Spock3 (SPARC/osteonectin, cwcv and kazal like domains proteoglycan 3)
- Srsf1 (serine and arginine rich splicing factor 1)
- Srsf11 (serine and arginine rich splicing factor 11)
- Srsf2 (serine and arginine rich splicing factor 2)
- Tank (TRAF family member-associated NFKB activator)
- Tbl1xr1 (TBL1X/Y related 1)
- Tcf7l2 (transcription factor 7 like 2)
- Tgfb3 (transforming growth factor, beta 3)
- Tipin (timeless interacting protein)
- Tmem215 (transmembrane protein 215)
- Tmem39a (transmembrane protein 39a)
- Tns3 (tensin 3)
- Tpm1 (tropomyosin 1)
- Trhde (thyrotropin-releasing hormone degrading enzyme)
- Trim63 (tripartite motif containing 63)
- Trpm7 (transient receptor potential cation channel, subfamily M, member 7)
- Tslig2 (tRNA splicing ligase complex subunit 2)
- Tusc3 (tumor suppressor candidate 3)
- Ube2b (ubiquitin-conjugating enzyme E2B)
- Unc79 (unc-79 subunit of NALCN channel complex)
- Usp25 (ubiquitin specific peptidase 25)
- Usp26 (ubiquitin specific peptidase 26)
- Usp42 (ubiquitin specific peptidase 42)
- Wdr35 (WD repeat domain 35)
- Wnt5a (Wnt family member 5A)
- Xrcc2 (X-ray repair cross complementing 2)
- Ythdf3 (YTH N6-methyladenosine RNA binding protein F3)
- Zbtb14 (zinc finger and BTB domain containing 14)
- Zbtb39 (zinc finger and BTB domain containing 39)
- Zcchc24 (zinc finger CCHC-type containing 24)
- Zfp219 (zinc finger protein 219)

Predicted targets, score 90 to 100 (109):
- Akap9 (A-kinase anchoring protein 9)
- Ap1s3 (adaptor related protein complex 1 subunit sigma 3)
- Arap2 (ArfGAP with RhoGAP domain, ankyrin repeat and PH domain 2)
- Arhgef3 (Rho guanine nucleotide exchange factor 3)
- Arid4b (AT-rich interaction domain 4B)
- Bdnf (brain-derived neurotrophic factor)
- Bltp1 (bridge-like lipid transfer protein family member 1)
- Brf2 (BRF2 general transcription factor 3B subunit)
- Btaf1 (B-TFIID TATA-box binding protein associated factor 1)
- Capza2 (capping actin protein of muscle Z-line subunit alpha 2)
- Carmil1 (capping protein regulator and myosin 1 linker 1)
- Casp8ap2 (caspase 8 associated protein 2)
- Cbx5 (chromobox 5)
- Ccdc126 (coiled-coil domain containing 126)
- Ccnq (cyclin Q)
- Cep76 (centrosomal protein 76)
- Chd1 (chromodomain helicase DNA binding protein 1)
- Cilk1 (ciliogenesis associated kinase 1)
- Cnot6l (CCR4-NOT transcription complex, subunit 6-like)
- Col13a1 (collagen type XIII alpha 1 chain)
- Col4a1 (collagen type IV alpha 1 chain)
- Dcaf1 (DDB1 and CUL4 associated factor 1)
- Dcun1d4 (defective in cullin neddylation 1 domain containing 4)
- Dennd2b (DENN domain containing 2B)
- Dll1 (delta like canonical Notch ligand 1)
- Dnali1 (dynein, axonemal, light intermediate chain 1)
- Dock1 (dedicator of cyto-kinesis 1)
- Dock11 (dedicator of cytokinesis 11)
- Ebf3 (EBF transcription factor 3)
- Emp2 (epithelial membrane protein 2)
- F3 (coagulation factor III, tissue factor)
- Fancd2os (FANCD2 opposite strand)
- Fnip1 (folliculin interacting protein 1)
- Frs2 (fibroblast growth factor receptor substrate 2)
- Gdap2 (ganglioside-induced differentiation-associated-protein 2)
- Gls (glutaminase)
- Gnai1 (G protein subunit alpha i1)
- Hip1 (huntingtin interacting protein 1)
- Hmgxb4 (HMG-box containing 4)
- Hnrnpd (heterogeneous nuclear ribonucleoprotein D)
- Hycc2 (hyccin PI4KA lipid kinase complex subunit 2)
- Ier5 (immediate early response 5)
- Irf6 (interferon regulatory factor 6)
- Irx3 (iroquois homeobox 3)
- Itga6 (integrin subunit alpha 6)
- Jag1 (jagged canonical Notch ligand 1)
- Kdm2b (lysine demethylase 2B)
- Kif11 (kinesin family member 11)
- Klf3 (KLF transcription factor 3)
- Kmt2e (lysine methyltransferase 2E)
- Lrrc7 (leucine rich repeat containing 7)
- Lypla1 (lysophospholipase 1)
- Mageb4 (MAGE family member B4)
- Mef2d (myocyte enhancer factor 2D)
- Mex3b (mex-3 RNA binding family member B)
- Mllt10 (MLLT10, histone lysine methyltransferase DOT1L cofactor)
- Mospd2 (motile sperm domain containing 2)
- Nasp (nuclear autoantigenic sperm protein)
- Nfyb (nuclear transcription factor Y subunit beta)
- Npy1r (neuropeptide Y receptor Y1)
- Nudt4 (nudix hydrolase 4)
- Nup35 (nucleoporin 35)
- Nxt2 (nuclear transport factor 2-like export factor 2)
- Olfml2b (olfactomedin-like 2B)
- Pias1 (protein inhibitor of activated STAT, 1)
- Plag1 (PLAG1 zinc finger)
- Plppr5 (phospholipid phosphatase related 5)
- Pnisr (PNN interacting serine and arginine rich protein)
- Ppp4r2 (protein phosphatase 4, regulatory subunit 2)
- Ppp4r3b (protein phosphatase 4, regulatory subunit 3B)
- Prelid3b (PRELI domain containing 3B)
- Psd2 (pleckstrin and Sec7 domain containing 2)
- Pum2 (pumilio RNA-binding family member 2)
- Rab3gap2 (RAB3 GTPase activating non-catalytic protein subunit 2)
- Rabggtb (Rab geranylgeranyltransferase subunit beta)
- Rev3l (REV3 like, DNA directed polymerase zeta catalytic subunit)
- Ripk2 (receptor-interacting serine-threonine kinase 2)
- Rtn1 (reticulon 1)
- Saxo6 (stabilizer of axonemal microtubules 6)
- Scn7a (sodium voltage-gated channel alpha subunit 7)
- Senp7 (SUMO specific peptidase 7)
- Septin9 (septin 9)
- Serinc1 (serine incorporator 1)
- Sfpq (splicing factor proline and glutamine rich)
- Sgtb (small glutamine rich tetratricopeptide repeat co-chaperone beta)
- Shisa3 (shisa family member 3)
- Slc18a2 (solute carrier family 18 member A2)
- Smarca5 (SNF2 related chromatin remodeling ATPase 5)
- Sox9 (SRY-box transcription factor 9)
- Spast (spastin)
- Spry2 (sprouty RTK signaling antagonist 2)
- Syf2 (SYF2 pre-mRNA-splicing factor)
- Syngr3 (synaptogyrin 3)
- Syvn1 (synoviolin 1)
- Tcf3 (transcription factor 3)
- Tle1 (TLE family member 1, transcriptional corepressor)
- Tle4 (TLE family member 4, transcriptional corepressor)
- Tob1 (transducer of ErbB-2.1)
- Tra2a (transformer 2 alpha)
- Tut4 (terminal uridylyl transferase 4)
- Ubtf (upstream binding transcription factor)
- Usp32 (ubiquitin specific peptidase 32)
- Vezf1 (vascular endothelial zinc finger 1)
- Virma (vir like m6A methyltransferase associated)
- Zfp26 (zinc finger protein 26)
- Zfp280d (zinc finger protein 280D)
- Zfp518a (zinc finger protein 518A)
- Zfyve16 (zinc finger FYVE-type containing 16)
- Zmym6 (zinc finger MYM-type containing 6)

Transcript models since retired from RefSeq, score 80 or more (3):
NM_001107223, NM_001134361, NM_001106690

microRNA: rno-let-7a-1-3p
